Disease: esophagus adenocarcinoma
Species: Mus musculus
Database: Alliance of Genome Resources disease annotations
Description: An esophageal carcinoma that derives from epithelial cells of glandular origin.
Identifier: DOID:4914
Synonyms: adenocarcinoma of esophagus; esophageal adenocarcinoma; oesophageal adenocarcinoma
Parent terms: is a esophageal carcinoma; is a adenocarcinoma; is a Esophageal Neoplasms
Child terms with annotated genes: Barrett's adenocarcinoma (3)
Evidence codes: IEA electronic annotation

Associated genes (50):
- Abl1 (Abl proto-oncogene 1, non-receptor tyrosine kinase): implicated via orthology, IEA based on ABL1 (Hsa)
- Arid1a (AT-rich interaction domain 1A): marker via orthology, IEA based on ARID1A (Hsa)
- Bcl2 (B cell leukemia/lymphoma 2): implicated via orthology, IEA based on BCL2 (Hsa)
- Becn1 (beclin 1, autophagy related): marker via orthology, IEA based on BECN1 (Hsa), Becn1 (Rno)
- Birc3 (baculoviral IAP repeat-containing 3): implicated via orthology, IEA based on BIRC3 (Hsa)
- Casp8 (caspase 8): implicated via orthology, IEA based on CASP8 (Hsa)
- Cdc5l (cell division cycle 5-like): marker via orthology, IEA based on CDC5L (Hsa)
- Cdc5lrt1 (cell division cycle 5 like, retrotransposed 1): marker via orthology, IEA based on CDC5L (Hsa)
- Cdc5lrt10 (cell division cycle 5 like, retrotransposed 10): marker via orthology, IEA based on CDC5L (Hsa)
- Cdc5lrt4 (cell division cycle 5 like, retrotransposed 4): marker via orthology, IEA based on CDC5L (Hsa)
- Cdc5lrt5 (cell division cycle 5 like, retrotransposed 5): marker via orthology, IEA based on CDC5L (Hsa)
- Cdc5lrt6 (cell division cycle 5 like, retrotransposed 6): marker via orthology, IEA based on CDC5L (Hsa)
- Cdc5lrt7 (cell division cycle 5 like, retrotransposed 7): marker via orthology, IEA based on CDC5L (Hsa)
- Cdc5lrt8 (cell division cycle 5 like, retrotransposed 8): marker via orthology, IEA based on CDC5L (Hsa)
- Cdc5lrt9 (cell division cycle 5 like, retrotransposed 9): marker via orthology, IEA based on CDC5L (Hsa)
- Ctsb (cathepsin B): marker via orthology, IEA based on CTSB (Hsa)
- Cyp19a1 (cytochrome P450, family 19, subfamily a, polypeptide 1): implicated via orthology, IEA based on CYP19A1 (Hsa)
- Cyp24a1 (cytochrome P450, family 24, subfamily a, polypeptide 1): marker via orthology, IEA based on CYP24A1 (Hsa)
- Emx2 (empty spiracles homeobox 2): marker via orthology, IEA based on EMX2 (Hsa)
- Ercc1 (excision repair cross-complementing rodent repair deficiency, complementation group 1): implicated via orthology, IEA based on ERCC1 (Hsa)
- Fas (Fas cell surface death receptor): marker via orthology, IEA based on FAS (Hsa)
- Foxa1 (forkhead box A1): marker via orthology, IEA based on FOXA1 (Hsa)
- Foxp1 (forkhead box P1): implicated via orthology, IEA based on FOXP1 (Hsa)
- Ghrl (ghrelin): implicated via orthology, IEA based on GHRL (Hsa)
- Gpx3 (glutathione peroxidase 3): implicated via orthology, IEA based on GPX3 (Hsa)
- Grb7 (growth factor receptor bound protein 7): implicated via orthology, IEA based on GRB7 (Hsa)
- Gstm1 (glutathione S-transferase, mu 1): implicated via orthology, IEA based on GSTM1 (Hsa)
- Gstm2 (glutathione S-transferase, mu 2): implicated via orthology, IEA based on GSTM1 (Hsa)
- Gstm3 (glutathione S-transferase, mu 3): implicated via orthology, IEA based on GSTM1 (Hsa)
- Gstm6 (glutathione S-transferase, mu 6): implicated via orthology, IEA based on GSTM1 (Hsa)
- Gstt1 (glutathione S-transferase, theta 1): implicated via orthology, IEA based on GSTT1 (Hsa)
- Kdr (kinase insert domain protein receptor): implicated via orthology, IEA based on KDR (Hsa)
- Mmp12 (matrix metallopeptidase 12): implicated via orthology, IEA based on MMP12 (Hsa)
- Mmp14 (matrix metallopeptidase 14 (membrane-inserted)): implicated via orthology, IEA based on MMP14 (Hsa)
- Mmp1a (matrix metallopeptidase 1a (interstitial collagenase)): implicated via orthology, IEA based on MMP1 (Hsa)
- Mmp1b (matrix metallopeptidase 1b (interstitial collagenase)): implicated via orthology, IEA based on MMP1 (Hsa)
- Mmp3 (matrix metallopeptidase 3): implicated via orthology, IEA based on MMP3 (Hsa)
- Mmp9 (matrix metallopeptidase 9): marker via orthology, IEA based on MMP9 (Hsa)
- Nos3 (nitric oxide synthase 3, endothelial cell): implicated via orthology, IEA based on NOS3 (Hsa)
- Ptger2 (prostaglandin E receptor 2 (subtype EP2)): marker via orthology, IEA based on Ptger2 (Rno)
- Ptger3 (prostaglandin E receptor 3 (subtype EP3)): marker via orthology, IEA based on Ptger3 (Rno)
- Ptger4 (prostaglandin E receptor 4 (subtype EP4)): marker via orthology, IEA based on Ptger4 (Rno)
- Ptges (prostaglandin E synthase): marker via orthology, IEA based on Ptges (Rno)
- Ptgs1 (prostaglandin-endoperoxide synthase 1): marker via orthology, IEA based on Ptgs1 (Rno)
- Ptgs2 (prostaglandin-endoperoxide synthase 2): marker via orthology, IEA based on PTGS2 (Hsa); IEA based on Ptgs2 (Rno)
- Slc67a1 (solute carrier family 67 member 1): implicated via orthology, IEA based on SLC67A1 (Hsa)
- Smo (smoothened, frizzled class receptor): implicated via orthology, IEA based on Smo (Rno)
- Sod2 (superoxide dismutase 2, mitochondrial): implicated via orthology, IEA based on Sod2 (Rno)
- Tnfrsf10b (tumor necrosis factor receptor superfamily, member 10b): implicated via orthology, IEA based on TNFRSF10A (Hsa)
- Vdr (vitamin D (1,25-dihydroxyvitamin D3) receptor): implicated via orthology, IEA based on VDR (Hsa)

Further genes annotated to more specific terms (2):
- Cyp26a1 (cytochrome P450, family 26, subfamily a, polypeptide 1)
- Gpx7 (glutathione peroxidase 7)
